Organism: Homo sapiens
Source: Harmonizome dataset InterPro Predicted Protein Domain Annotations
Set type: protein domain
Association: protein-protein domain associations by sequence similarity to domain signatures
Measurement: association by computational motif search

Genes (69):
USP4, PAN2, USP12, USP21, USP17L20, USP9X, USP40, USP51, USP47, USP29, USP17L11, USP22, USP24, USP32, USP15, USP17L24, USP53, USP38, USP6, USP43, USP25, USP8, USP17L5, USP1, CYLD,
USP46, USP34, USP17L1, USP49, USP30, USP50, USP17L2, USP33, USP9Y, USP26, USP17L22, USP37, USP17L8, USPL1, USP5, USP16, USP20, USP48, USP27X, USP17L3, USP17L18, USP18, USP11, USP13, USP17L7,
USP7, USP39, USP54, USP17L13, USP28, USP19, USP3, USP17L4, USP17L10, USP17L17, USP45, USP35, USP31, USP10, USP36, USP14, USP44, USP42, USP2

Set: Ubiquitin specific protease domain
Link: https://www.ebi.ac.uk/interpro/entry/IPR028889
